Disease: congenital merosin-deficient muscular dystrophy 1A
Species: Xenopus laevis
Database: Alliance of Genome Resources disease annotations
Description: A congenital muscular dystrophy characterized by autosomal recessive inheritance of muscle weakness that is apparent at birth or in the first 6 months of life and frequent development of periventricular white matter abnormalities that has material basis in homozygous or compound heterozygous mutation in the LAMA2 gene on chromosome 6q22.
Identifier: DOID:0110636
Synonyms: CMD1A; congenital muscular dystrophy due to laminin alpha2 deficiency; LAMININ ALPHA 2-RELATED DYSTROPHY; MDC1A; merosin-deficient congenital muscular dystrophy; merosin-negative congenital muscular dystrophy
Parent terms: is a congenital muscular dystrophy; is a autosomal recessive disease
Evidence codes: IEA electronic annotation

Associated genes (1):
- lama2.L (laminin subunit alpha 2 L homeolog): implicated via orthology, IEA based on LAMA2 (Hsa)
